Transcription factor: HOXC12 (homeobox C12)
Species: Homo sapiens
Database: ChEA3 tissue library, all tissues
Content: genes co-expressed with the factor in samples of this tissue

Co-expressed genes (300):
STUM, ZFHX3, HOXC11, REPS2, OSTN, HOXC10, HOXC13, HOXD1, MEOX2, HOXD10, HOXD9, SIX1, FOLH1, ELOA3P, CRB2, SLC25A10, DNAH11, AC009336.19, NFIX, DKK2, PRUNE2, METRN, PNMA5, HOXD11, TRPS1,
FZD1, TANC1, STEAP1, HOXC6, STEAP2, AIDA, RP11-114F3.5, CIMAP1C, NCAM2, HOXC4, TBX2, HOXD3, HOXD4, SOSTDC1, PKD1P1, DNM1P47, KRT8P2, CDC50B, SCN4B, CA9, NMBR, MEOX1, RP11-958N24.1, INTS1, SYCP2,
MAGEA4, GRB10, TMEM132A, HOXB13, EPHA6, TRIM47, CHPT1, MLST8, NETO1, FGFRL1, HOXD13, GRHL2, EPN3, CDKN2A, AKT2, DVL3, RNF40, SELENBP1, CENPB, RNF187, RP11-152F13.13, ARHGAP39, TMEM161BP1, SCRIB, MTCL2,
EFNA3, VARS1, MME, USP54, ZFP41, SAMD4B, TMTC2, SAMD11, CDK2AP2P2, ERGIC1, FNDC10, JAG2, UGT2B17, MAGEA2B, RP11-885L14.1, ADAM15, ANXA8, PRRC2A, PKD1P6, NHSL3, LHB, EIF4G1, SLC4A2, SHCBP1L, SLITRK6,
NQO1, ALCAM, FOXRED2, RP11-296A16.1, TAOK2, ARHGDIA, RRAGA, IRAK1, SCARA3, KLK6, CHPF, WWP1, FAM50A, SPO11, PRPF19, CCDC85C, AC104057.1, NOC2L, ZNF652, GDF1, CNTNAP3B, ZBTB42, GNB2, EMILIN3, SLC2A4RG,
DCUN1D5, GLS2, EIF3B, PAGE1, AKT1, COL5A2, MAN1B1, CLUH, SORD, POLD2, PPP1R16A, INTS4P2, GTF3C1, NPLOC4, TEX14, SKOR2, GPS1, UAP1, UBA1, CYP2T1P, HMCN2, NEURL1B, SUSD2, SLC27A4, WIF1,
PTPA, SLC38A11, LONP1, TBX1, SUPT5H, ITGA7, MYO1C, ANKRD30BL, SELENON, TMEM129, HCG4, POU4F2, SLC38A10, ANKRD52, KAZALD1, CNOT12, ADAMTSL1, SQSTM1, HMX2, DVL1, DMPK, MAZ, MBD3, MANEA, OR6L2P,
ANXA8L1, ST3GAL1, PKD1, PTGER4P2, TNRC18, TBC1D9B, PLXNA3, NUMA1, HDLBP, ACACA, RAB11FIP3, POLR2A, NXPH4, MCM3AP, ENO1P3, FBXL22, SEC16A, BLTP2, RECQL4, CNTNAP3P2, TBX3, UBE2M, PIEZO1, GPRC5A, PRSS12,
JMJD8, GPI, UBE3C, PODXL2, TPD52L2, ATN1, RAB25, ACTN4, ARHGEF5, PRRC2B, E4F1, MLLT1, SYCP1, CEP170B, GBA1, PIK3R3, CDKN2C, NRP2, SREBF1, SENP3, TNFRSF19, CSPG4P10, AKT1S1, PCDHGB1, OGDH,
GJD3, CYC1, CDT1, FASTKD4, SHC1, SIX4, SKI, AJM1, CHTF18, SEC61A1, PLA2G4F, PLEKHH3, RP11-1212A22.1, RHPN2, ZNF703, TDRD6, TSPAN9, CBX4, CIC, PLAC1, CHD3, FASTK, TEX13D, CACNA1C, INPPL1,
SLC25A1, EGR3, RP11-436M15.1, PRKD1, EPPK1, GANAB, SPATA20, ZNF324, GPAA1, FOXA1, DUS1L, RAI1, TFAP2A, TNPO2, PTMS, HTT, DCAF4L1, VWA1, FOXC1, CDKL4, CPTP, ZBTB45, RNF224, PKDCC, SMG5,
MLF2, WIZ, CCHCR1, C8orf82, SLC33A2, EPHA5, PPM1G, SLC9A2, GLI4, RHOC, FKBP4, UBE2S, AP1S1, NTN3, PLEKHA4, ZNF446, RCE1, MAST2, TGFB2, PPP1R35, NPIPA1, GCN1, RTEL1-TNFRSF6B, GIPC1, TK1
